GO term: smooth muscle cell migration
Species: Xenopus tropicalis
Database: Gene Ontology annotations
Description: The orderly movement of a smooth muscle cell from one site to another, often during the development of a multicellular organism.
Identifier: GO:0014909
Parent terms: is a muscle cell migration
Aspect: biological process
Evidence codes: IBA biological aspect of ancestor

Genes annotated directly (2):
- aamp (angio associated migratory cell protein): involved in, IBA
- plat (plasminogen activator, tissue): involved in, IBA
